# Mucosa-associated invariant CD4+ T cell, Skin, Head And Neck Squamous Cell Carcinoma

Organism: Homo sapiens
Source: CellMarker 2.0
Tissue: Skin
Condition: Head And Neck Squamous Cell Carcinoma

Marker genes (4):
- CD3: experiment (PMID 35418195)
- TCRVa72: experiment (PMID 35418195)
- CD4 (CD4 molecule): experiment (PMID 35418195)
- KLRB1 (killer cell lectin like receptor B1): reported as CD161; experiment (PMID 35418195)

Papers: PD-L1 and ICOSL discriminate human Secretory and Helper dendritic cells in cancer, allergy and autoimmunity. Nature communications 2022 (PMID 35418195)
